Guide to Pharmacology Chemical Ligands of Receptors
Organism: Homo sapiens
Source: Harmonizome
Chemical ligand-receptor interactions curated by experts

## milnacipran
Genes: SLC6A2, SLC6A4

## pegfilgrastim
Genes: CSF3R

## fosinopril
A phosphinate ester-containing N-acyl derivative of (4S)-cyclohexyl-L-proline. It is used for the treatment of hypertension and heart failure. A pro-drug, it is hydrolysed in vivo to the corresponding phosphininc acid, fosinoprilat, which is the active metabolite. (Chemical Entities of Biological Interest Ontology, CHEBI_5163)
Genes: ACE

## carvedilol
A member of the class of carbazoles that is an adrenergic antagonist with non-selective beta- and alpha-1 receptor blocking properties which helps in the management of congestive heart failure. (Chemical Entities of Biological Interest Ontology, CHEBI_3441)
Genes: ADRB1, ADRB2, ADRB3

## pyrrolopyrimidine 48
Genes: SCN9A

## ruxolitinib
Genes: JAK1, JAK2

## ONO-AE1-259
Genes: PTGER2

## hexocyclium
Genes: CHRM1, CHRM2, CHRM3, CHRM4, CHRM5

## vildagliptin
Genes: DPP4

## (-)-Ro 363
Genes: ADRB1

## piboserod
Genes: HTR2B, HTR4

## vismodegib
Genes: SMO

## DRF 2519
Genes: PPARA

## difluprednate
Genes: NR3C1

## dodecyl-thiophosphate
Genes: LPAR2, LPAR3

## vardenafil
The sulfonamide resulting from formal condensation of the sulfo group of 4-ethoxy-3-(5-methyl-7-propylimidazo[5,1-f][1,2,4]triazin-4(1H)-one-2-yl)benzenesulfonic acid and the secondary amino group of 4-ethylpiperazine. (Chemical Entities of Biological Interest Ontology, CHEBI_46295)
Genes: PDE5A

## levetiracetam
Genes: SV2A

## naltriben
Genes: OPRD1, OPRK1, OPRM1

## glibenclamide
Genes: CFTR, KCNJ11, KCNJ8, SLCO2B1

## thiorphan
A N-acyl-amino acid that has formula C12H15NO3S. (Chemical Entities of Biological Interest Ontology, CHEBI_9568)
Genes: MME

## atosiban
Genes: AVPR1A, AVPR1B, AVPR2, OXTR

## (S)-PIA
Genes: ADORA1, ADORA2A, ADORA2B, ADORA3

## testolactone
Genes: CYP19A1

## motilin-(2-22) (human)
Genes: MLNR

## L-156 602
Genes: C5AR1

## rivastigmine
Genes: ACHE, BCHE

## reserpine
An alkaloid found in the roots of Rauwolfia serpentina and R. vomitoria. (Chemical Entities of Biological Interest Ontology, CHEBI_28487)
Genes: SLC18A1, SLC18A2

## PCCG-4
Genes: GRM2

## icatibant
Genes: BDKRB1, BDKRB2

## moclobemide
Genes: MAOA, MAOB

